Organism: Aspergillus nidulans FGSC A4
Source: Gene Ontology annotations
Aspect: biological process
Evidence codes: IBA biological aspect of ancestor; IEA electronic annotation

Genes annotated directly (2):
- vac8 (protein anchor VAC8): involved in, IEA
- ANIA_04709 (phosphatidylinositol 3-kinase VPS34): involved in, IBA; IEA

Genes annotated directly: involved in, IBA (7):
ANIA_00576, ANIA_00861, atg11, atg17, atg18, atg2, hsv2

GO term: pexophagy
The selective autophagy process in which a peroxisome is degraded by macroautophagy.
Identifier: GO:0000425
Synonyms: macropexophagy
Parent terms: is a macroautophagy; is a autophagy of peroxisome
